Organism: Homo sapiens
Source: miEAA, NPInter mature

microRNAs (9):
hsa-miR-556-3p, hsa-miR-107, hsa-miR-1276, hsa-miR-100-5p, hsa-miR-141-3p, hsa-miR-200a-3p, hsa-miR-27b-3p, hsa-miR-103a-2-5p, hsa-miR-4284

microRNA set: GFOD1
